Organism: Homo sapiens
Source: DisGeNET, curated associations
Class: Neoplastic Process

Associated genes (52):
- PTEN (phosphatase and tensin homolog): score 0.80; CGI, CTD, GENOMICS_ENGLAND, UNIPROT; 3 papers
- ING1 (inhibitor of growth family member 1): score 0.71; CGI, CTD, UNIPROT; 1 papers
- CDKN2A (cyclin dependent kinase inhibitor 2A): score 0.50; CTD; 3 papers
- EGFR (epidermal growth factor receptor): score 0.50; CGI; 0 papers
- PIK3CA (phosphatidylinositol-4,5-bisphosphate 3-kinase catalytic subunit alpha): score 0.50; CTD; 1 papers
- TP53 (tumor protein p53): score 0.50; CTD; 2 papers
- NFE2L2 (NFE2 like bZIP transcription factor 2): score 0.44; CGI; 0 papers
- AKT1 (AKT serine/threonine kinase 1): score 0.40; CTD; 1 papers
- CCND1 (cyclin D1): score 0.40; CTD; 2 papers
- MET (MET proto-oncogene, receptor tyrosine kinase): score 0.40; CGI; 0 papers
- NOTCH1 (notch receptor 1): score 0.40; CGI; 0 papers
- PTGS2 (prostaglandin-endoperoxide synthase 2): score 0.40; CTD; 1 papers
- STAT3 (signal transducer and activator of transcription 3): score 0.40; CTD; 1 papers
- CDK4 (cyclin dependent kinase 4): score 0.39; CTD; 1 papers
- MGMT (O-6-methylguanine-DNA methyltransferase): score 0.39; CTD; 1 papers
- YAP1 (Yes1 associated transcriptional regulator): score 0.38; CTD; 1 papers
- IGF1 (insulin like growth factor 1): score 0.37; CTD; 1 papers
- CASP8 (caspase 8): score 0.36; CTD; 1 papers
- IL1A (interleukin 1 alpha): score 0.36; CTD; 1 papers
- WEE1 (WEE1 G2 checkpoint kinase): score 0.36; CTD; 1 papers
- CDK2 (cyclin dependent kinase 2): score 0.34; CTD; 1 papers
- ABCC1 (ATP binding cassette subfamily C member 1 (ABCC1 blood group)): score 0.33; CTD; 1 papers
- SOD2 (superoxide dismutase 2): score 0.33; CTD; 1 papers
- CCNA1 (cyclin A1): score 0.33; CTD; 2 papers
- ATP7B (ATPase copper transporting beta): score 0.32; CTD; 1 papers
- CDK6 (cyclin dependent kinase 6): score 0.32; CTD; 1 papers
- ABCC2 (ATP binding cassette subfamily C member 2): score 0.32; CTD; 1 papers
- HOXD10 (homeobox D10): score 0.32; CTD; 1 papers
- ABCB1 (ATP binding cassette subfamily B member 1): score 0.32; CTD; 1 papers
- TNFRSF10B (TNF receptor superfamily member 10b): score 0.32; CTD; 0 papers
- ABCG2 (ATP binding cassette subfamily G member 2 (JR blood group)): score 0.32; CTD; 1 papers
- IL1RAP (interleukin 1 receptor accessory protein): score 0.31; CTD; 1 papers
- KISS1 (KiSS-1 metastasis suppressor): score 0.31; CTD; 1 papers
- TSC2 (TSC complex subunit 2): score 0.31; CGI; 0 papers
- MERTK (MER proto-oncogene, tyrosine kinase): score 0.31; UNIPROT; 0 papers
- ING3 (inhibitor of growth family member 3): score 0.31; UNIPROT; 1 papers
- CCNA2 (cyclin A2): score 0.30; CTD; 1 papers
- CCNB1 (cyclin B1): score 0.30; CTD; 1 papers
- CCNE1 (cyclin E1): score 0.30; CTD; 1 papers
- HOXA5 (homeobox A5): score 0.30; CTD; 1 papers
- HOXD11 (homeobox D11): score 0.30; CTD; 1 papers
- IRS1 (insulin receptor substrate 1): score 0.30; CTD; 1 papers
- MAPK9 (mitogen-activated protein kinase 9): score 0.30; UNIPROT; 0 papers
- VAMP7 (vesicle associated membrane protein 7): score 0.30; CTD; 1 papers
- CCNE2 (cyclin E2): score 0.30; CTD; 1 papers
- NAMPT (nicotinamide phosphoribosyltransferase): score 0.30; CTD; 1 papers
- NDRG1 (N-myc downstream regulated 1): score 0.30; CTD; 1 papers
- NSDHL (NAD(P) dependent 3-beta-hydroxysteroid dehydrogenase NSDHL): score 0.30; CTD; 1 papers
- TNNI3K (TNNI3 interacting kinase): score 0.30; UNIPROT; 0 papers
- TBCK (TBC1 domain containing kinase): score 0.30; UNIPROT; 0 papers
- IFNL3 (interferon lambda 3): score 0.30; CTD; 1 papers
- MIR222 (microRNA 222): score 0.30; CTD; 1 papers

Disease: Squamous cell carcinoma of the head and neck
UMLS: C1168401
